Gene set: cysteine-type endopeptidase activity involved in apoptotic process
Species: Homo sapiens
Database: Harmonizome dataset GO Molecular Function Annotations
Description: Catalysis of the hydrolysis of internal, alpha-peptide bonds in a polypeptide chain by a mechanism in which the sulfhydryl group of a cysteine residue at the active center acts as a nucleophile, and contributing to the apoptotic process. (Gene Ontology, GO_0097153)
Link: http://amigo.geneontology.org/amigo/term/GO:0097153
Set type: molecular function
Association: gene-molecular function associations from curated gene annotations
Measurement: association by literature curation

Genes (14):
CASP1, CASP10, CASP12, CASP14, CASP2, CASP3, CASP4, CASP5, CASP6, CASP7, CASP8, CASP9, CFLAR, CLC
